Organism: Homo sapiens
Source: miEAA, miRTarBase mature

microRNAs (7):
hsa-miR-133a-3p, hsa-miR-582-5p, hsa-miR-7-5p, hsa-miR-26b-5p, hsa-miR-193b-3p, hsa-let-7a-5p, hsa-miR-34a-5p

microRNA set: CASP9
